Pathway: Argatroban Action Pathway
Species: Homo sapiens
Database: SMPDB, Enrichment Map gene sets
Identifier: SMP0000276

Genes (20):
COL1A1 F10 F11 F12 F13A1 F13B F2 F3 F5 F7 F8 F9 FGA FGB FGG GGCX KLKB1 PLAT PLG VKORC1
